Organism: Homo sapiens
Source: Enrichr library Rummagene transcription factors
Set type: gene sets mined from supplementary tables of open-access papers
Resource: https://rummagene.com/

Genes (152):
ABTB1 AEN ALDH3A2 ALKBH2 ALKBH3 APEX1 APEX2 APTX ARL4C ASH2L ATRIP BCL7A BEND3 BRCA1 BRD3 BRD4 BRD8 CDC14A CDC25C CDC45 CDYL CKAP5 DBF4 DCLRE1C DDX1
DDX11 DDX11L8 DDX12P DDX17 DDX20 DDX23 DDX6 DMC1 DNMT3A DONSON ECI2 EHMT2 EP400 EPC1 ERCC1 ERCC3 ERCC5 ERCC8 FAN1 FANCC FANCE FANCG GEN1 GINS1 GINS2
GPKOW GSE1 H2AX HDAC1 HDAC10 HDAC11 HDAC6 HDAC7 HELLS HSFY1 HSFY2 ING1 ING2 ING4 INO80 ISLR KAT5 LIG1 LIG3 MCM2 MCM3 MCMBP MCRS1 MLH3 MMS19
MORF4L1 MPG MSH2 MSH4 MSH5 MTA1 MTREX MUS81 NAA15 NAA40 NAT10 NKAP OGG1 ORC6 PAF1 PAGR1 PARP3 PDS5B PNKP POLB POLD1 POLE POLH POLL PRIM1
PRIMPOL PTPN11 RAD23A RAD23B RAD51B RAD51C RAD51D RAD52 RBBP8 RBM25 RHOBTB2 RINT1 RNF20 RRM2B RUVBL1 SETD3 SETD5 SETD6 SETD7 SETDB2 SIN3A SLX4 SMARCAD1 SMARCAL1 SNX32
SPIN1 SPO11 SPRTN STAM TCEA1 TRMT6 TSLIG3A TTI1 TULP2 UBE2B UBE2I UBE2V2 UBR2 VPS26C WDR55 WDR76 XPA XRCC2 XRCC4 XRCC6 ZC3H11A ZC3H11B ZFHX3 ZNF24 ZRANB2
ZRANB3 ZW10

Set: PMC6667477-41467 2019 11105 MOESM8 ESM.xlsx-Fig 1D e-HDR Fold Change Relative To Control Figure 1D E GATA3
Study: PMC6667477
